Organism: Homo sapiens
Source: Alliance of Genome Resources disease annotations
Evidence codes: IAGP association of genotype and phenotype; IEA electronic annotation

Associated genes (3):
- BRAF (B-Raf proto-oncogene, serine/threonine kinase): implicated, IAGP PMID:16474404 | implicated via orthology, IEA based on Braf (Mmu)
- MAP2K1 (mitogen-activated protein kinase kinase 1): implicated via orthology, IEA based on Map2k1 (Mmu)
- KRAS (KRas proto-oncogene, GTPase): implicated, IAGP PMID:16474404

Further genes annotated to more specific terms (1):
- MAP2K2 (mitogen-activated protein kinase kinase 2)

Disease: cardiofaciocutaneous syndrome
A RASopathy characterized by unusually sparse, brittle, curly hair, macrocephaly, a prominent forehead and bi-temporal narrowing, intellectual disability, failure to thrive, congenital heart defects, short stature and skin abnormalities, and has material basis in mutation in the BRAF, MAP2K1, MAP2kK2 and KRAS genes.
Identifier: DOID:0060233
Synonyms: cardio-facial-cutaneous syndrome; cardio-facio-cutaneous syndrome; CFCS; CFC syndrome
Parent terms: is a monogenic disease; is a RASopathy; is a congenital heart disease; is a ectodermal dysplasia; is a Failure to Thrive; is a Facies
Child terms with annotated genes: cardiofaciocutaneous syndrome 1 (1); cardiofaciocutaneous syndrome 2 (1); cardiofaciocutaneous syndrome 3 (1); cardiofaciocutaneous syndrome 4 (1)
